Signature: Leukemia_Bal05_07genes
Species: Homo sapiens
Database: GeneSigDB
Description: Table 4 Expression NF-jB subunits and activating factors in acutely HTLV-1 transformed cells
Tissue: Leukemia
Study organism: Human
Platform: Custom cDNA Array
Source paper: PMID 15896717, Table41

Genes (7):
- NFKB2 (nuclear factor kappa B subunit 2)
- MAP4K4 (mitogen-activated protein kinase kinase kinase kinase 4)
- IKBKB (inhibitor of nuclear factor kappa B kinase subunit beta)
- TBK1 (TANK binding kinase 1)
- MAP3K8 (mitogen-activated protein kinase kinase kinase 8)
- RELB (RELB proto-oncogene, NF-kB subunit)
- NFKB1 (nuclear factor kappa B subunit 1)
